Organism: Homo sapiens
Source: Harmonizome dataset DisGeNET Gene-Disease Associations
Set type: disease
Association: gene-disease associations curated from genetic association studies
Measurement: genetic association by data aggregation from genome-wide association and other genetic association studies

Genes (1138):
A1CF, AANAT, ABCA13, ABCB1, ABCC1, ABI3BP, ABT1, ACACA, ACE, ACHE, ACKR3, ACP1, ACR, ACSM1, ADAMTS10, ADAMTS16, ADAMTS6, ADAR, ADARB1, ADCY3, ADCY5, ADCY7, ADCYAP1, ADCYAP1R1, ADGRE2,
ADIPOQ, ADRA1A, ADRA2A, ADRA2B, ADRA2C, ADRB1, ADRB3, ADSL, AGBL4, AGT, AHR, AHSA1, AIMP2, AK9, AKAP8, AKT1, ALB, ALDH7A1, ALKBH5, ALOX5, ALX4, AMACR, AMBP, AMPD3, AMY1A,
AMY1B, AMY1C, ANG, ANGPT2, ANK3, ANKK1, ANKRD27, ANO8, ANPEP, APAF1, APBB2, APOB, APOE, APRT, AQP4, AR, ARB2A, AREL1, ARFGAP2, ARHGAP15, ARHGAP24, ARHGAP8, ARHGEF3, ARHGEF5, ARL5B,
ARPP21, ARRB1, ARSA, ARTN, AS3MT, ASIC2, ASIP, ASPA, ASPM, ASPNAT, ASTN1, ASTN2, ATAD2B, ATF7IP, ATG5, ATG7, ATOSB, ATP5MG, ATP5MK, ATP6V1B2, ATP7B, AUTS2, AVP, AVPR1B, B3GAT1,
B3GLCT, BAG3, BAIAP2, BAZ1A, BBX, BCAR3, BCHE, BCL2, BCL9, BCR, BCS1L, BDKRB1, BDKRB2, BDNF, BECN1, BEND4, BGN, BHLHE40, BHLHE41, BICC1, BICRA, BLTP1, BMP1, BMP5, BMP7,
BMS1, BRD2, BRPF1, BRS3, BTN2A1, BTN3A1, BTN3A2, BTNL8, C1QL1, C3, C4orf33, CACNA1C, CACNA1E, CACNA2D1, CACNB2, CACYBP, CAD, CALB2, CALCA, CAMK2A, CAMTA1, CAPN15, CAPN2, CARF, CARTPT,
CASP1, CAT, CAVIN3, CBLIF, CBX5, CC2D1A, CCDC170, CCKAR, CCL11, CCL17, CCL2, CCL22, CCL24, CCN2, CCND1, CCS, CD14, CD160, CD34, CD5L, CD81, CDC42BPB, CDH7, CDH8, CDH9,
CDK5, CDK9, CDKN2A, CDYL, CEBPZ, CELF4, CFB, CFH, CFP, CHD7, CHI3L1, CHRM2, CHRM3, CHRNA4, CHRNA7, CHST9, CIT, CLOCK, CMYA5, CNNM2, CNP, CNR1, CNTF, CNTN3, CNTN5,
CNTNAP1, CNTNAP2, CNTNAP5, COL22A1, COMMD3, COMT, CORT, COX5A, COX8A, CPOX, CPS1, CRB1, CREB1, CREB3L1, CREBBP, CREM, CRH, CRHBP, CRHR1, CRHR2, CRK, CRP, CRTAP, CRTC1, CRY1,
CRY2, CRYBA1, CRYZ, CS, CSE1L, CSF2, CSF2RB, CSF3, CSMD1, CSMD2, CSNK1D, CSNK1E, CSNK1G1, CSTF3, CSTPP1, CTLA4, CTNNA3, CTNND2, CTTNBP2, CUX1, CX3CL1, CXCL1, CXCL10, CXCL12, CXCL5,
CXCL8, CXCR2, CXCR6, CYP17A1, CYP19A1, CYP1A2, CYP21A2, CYP2C19, CYP2C9, CYP2D6, CYP7B1, DAG1, DAGLA, DAOA, DBH, DCANP1, DCC, DCDC1, DCDC2, DCLK2, DDB2, DDC, DDIT4, DDO, DDT,
DEAF1, DECR1, DEFA1, DEFA1B, DEFB1, DENND1A, DENND1B, DFFA, DGKG, DHH, DISC1, DLG2, DLG3, DLG4, DLX4, DMTF1, DNMT1, DNMT3B, DOCK4, DPP10, DPY19L3, DRD1, DRD2, DRD3, DRD4,
DRD5, DSCAM, DST, DTNBP1, DUSP1, DVL3, EARS2, EBPL, ECD, EDEM1, EDN1, EDNRA, EGF, EGFLAM, EGFR, EGR1, EHD3, EIF4B, EIF4EBP1, EIF5B, ELAVL2, ELAVL4, ELK3, ELOVL5, EMCN,
EML1, EMP1, ENDOU, ENG, ENO2, ENOX1, ENPEP, EPHB1, EPHB2, EPHX2, EPO, ERBB2, ERBB3, ERBB4, ERC2, ERCC6L2, ERICH3, ESR1, ESR2, ESRRB, ESRRG, EXD2, EXOSC6, EYS, FAAH,
FABP2, FADS1, FADS2, FAM120A, FAM13A, FAM222A, FAM228B, FAT1, FBN1, FBN2, FBXL4, FER1L6, FEZ1, FGF13, FGF2, FGF9, FGFR1, FGFR2, FHIT, FKBP4, FKBP5, FLAD1, FLOT1, FMR1, FOS,
FOSB, FOXD3, FOXP2, FREM3, FSTL4, FTO, FUS, FUT3, FYB1, GABBR1, GABBR2, GABPA, GABRA3, GABRA6, GAD1, GAD2, GAL, GALC, GALR1, GALR2, GALR3, GATA1, GATA3, GCH1, GCHFR,
GDE1, GDNF, GFAP, GFER, GJA1, GLB1, GLRA3, GLS, GLT8D1, GLUL, GMIP, GMPR, GNAI3, GNB1L, GNB3, GNL1, GNL3, GPER1, GPHN, GPI, GPM6A, GPR158, GPR42, GPR50, GPRC5D,
GPX1, GPX6, GRAP2, GRHL3, GRIA1, GRIA2, GRIA3, GRIA4, GRIK3, GRIK4, GRIN2A, GRIN2B, GRIP1, GRK2, GRK5, GRM2, GRM3, GRM4, GRM5, GRM7, GRM8, GRN, GRTP1, GSDME, GSK3B,
H2AC11, H2AC13, H2AC15, H2AC16, H2AC17, H2BC15, HACD3, HAT1, HCLS1, HCN1, HCRT, HCRTR1, HDAC2, HDAC5, HECTD4, HHIP, HIF1A, HLA-A, HLA-B, HLA-DMB, HLA-DQB1, HLF, HNF4A, HOMER1, HP,
HPGDS, HPSE, HRC, HSD11B1, HSD3B2, HSP90AA1, HSP90B1, HSPA12A, HSPA14, HSPA1A, HSPA1B, HSPA1L, HSPA4, HSPA5, HSPD1, HTR1A, HTR1B, HTR1F, HTR2A, HTR2C, HTR3A, HTR3B, HTR4, HTR5A, HTR6,
HTT, IDO1, IFI44L, IFI6, IFIT3, IFNA1, IFNA13, IFNG, IFNL3, IGF1, IGF1R, IGFBP1, IGFBP2, IGFBP7, IGFBPL1, IGSF9B, IKBKE, IL10, IL11, IL13, IL17A, IL18, IL19, IL1A, IL1B,
IL1R1, IL1R2, IL1RN, IL2, IL20, IL24, IL2RA, IL2RB, IL33, IL34, IL4, IL6, IL6R, IL7, INSR, IRAK3, IRF7, ISG15, ISG20, ITGA11, ITGB5, ITIH1, ITIH3, JUN, JUNB,
JUND, KALRN, KANK2, KANSL1, KAZN, KCNB1, KCNK10, KCNK2, KCNK9, KCNMB2, KCNQ5, KDM4A, KDR, KEAP1, KHSRP, KIDINS220, KL, KLC1, KLF11, KLF12, KLHDC8B, KLHL23, KLHL29, KMO, KMT2A,
KPNA3, KRABD3, KSR2, KYAT1, KYAT3, KYNU, L3MBTL2, LAMC2, LARGE1, LBP, LDAF1, LDHA, LEP, LHPP, LIG4, LILRA1, LIN28B, LINC02210-CRHR1, LINGO1, LMOD1, LMX1B, LPAR2, LPGAT1, LRFN5, LRP1,
LRP2, LRP8, LSAMP, LTA, LTBP3, M6PR, MAB21L4, MAD1L1, MAG, MAOA, MAOB, MAP2, MAP2K1, MAPK1, MAPK14, MAPK3, MAPK8, MAPKAP1, MAPT, MARS1, MBD2, MC1R, MCF2L, MCM9, MCTP2,
MDGA1, MDM4, MECP2, MED12, MEF2C, MEN1, MET, METTL3, METTL9, MFAP1, MGAM, MGAT4B, MICAL1, MICB, MIF, MIXL1, MMP7, MMP8, MOCOS, MOG, MORC1, MPO, MRPL48, MSH3, MSRA,
MT-CO2, MT-ND4, MT2A, MTERF4, MTHFR, MTMR12, MTNR1B, MTOR, MUC21, MUC5B, MUCL3, MUSK, MYO10, MYO1H, MYT1L, NANOS3, NAV3, NBAS, NCALD, NCAM1, NCAN, NCOA5, NCS1, NDST3, NDUFV1,
NDUFV2, NEFL, NEGR1, NEK4, NELL1, NFE2L2, NGF, NGFR, NISCH, NLGN2, NLK, NLRP3, NOP53, NOS1, NOS3, NOTCH1, NOX1, NPAS2, NPAS3, NPPC, NPY, NPY2R, NQO1, NR1D1, NR1H2,
NR1H3, NR3C1, NR3C2, NR4A1, NR4A2, NRDC, NRG1, NRG3, NRGN, NRP1, NT5C2, NTF3, NTM, NTRK2, NTRK3, NTSR1, NUCB2, NUP160, NUP98, NVL, OAS2, OGG1, OGN, OLFM4, OLIG1,
OPA1, OPCML, OPN1SW, OPN4, OPRK1, OPRM1, OR12D3, OR2T12, ORAI1, OSTM1, OTUD7A, OXT, OXTR, P2RX1, P2RX2, P2RX3, P2RX4, P2RX5, P2RX6, P2RX7, P2RY1, P2RY2, PAEP, PAFAH1B1, PALS2,
PAM, PANK2, PARP14, PARP15, PATZ1, PAWR, PAX5, PBRM1, PCDH15, PCDH9, PCDHA1, PCDHA2, PCDHA3, PCDHA4, PCDHA5, PCDHA6, PCLO, PCMTD1, PCNT, PDE11A, PDE1A, PDE4A, PDE4B, PDE8A, PDE9A,
PDGFC, PDIA3, PDLIM5, PDLIM7, PDYN, PDZD2, PEA15, PEBP1, PER3, PEX19, PEX5L, PFKFB3, PGBD4, PGC, PGF, PGPEP1, PHACTR1, PHF2, PHF21B, PHF3, PINK1, PIPOX, PKLR, PLA2G1B, PLA2G2A,
PLA2G4A, PLAT, PLAU, PLB1, PLCB1, PLCB4, PLCG1, PLCL2, PLEK2, PLEKHM1, PLG, PLP1, PLPP5, PLXNA3, POLDIP2, POLR1H, POM121L2, POMC, PON1, POU3F1, POU5F2, PPARG, PPARGC1A, PPP1R2C, PPP1R9B,
PPP4R3A, PRCP, PRIMA1, PRKCB, PRKCD, PRKCG, PRL, PRNP, PROK2, PROKR2, PROM1, PRR16, PRR5-ARHGAP8, PRRC2A, PSIP1, PSMA2, PSMA7, PSMB4, PSMD13, PSMD9, PSORS1C1, PSORS1C2, PTGDS, PTGER3, PTGS2,
PTPN6, PTPRD, PTPRR, PTX3, PVALB, PYCARD, PZP, QKI, RAB27B, RAB3D, RABGAP1L, RAC1, RAPGEF5, RAPH1, RAPSN, RARRES2, RASGRF2, RBFOX1, RBM14, RBM14-RBM4, REEP5, REG3A, RELN, REM1, REN,
RERE, REST, REV1, RFESD, RGS4, RHBDL2, RLN3, RNF103-CHMP3, RNF19A, RNF41, ROBO2, ROPN1L, RORA, RPL29, RPL34, RPRD2, RSRC1, RTN1, RTN4, RXFP3, S100A10, S100A12, S100A9, S100B, SAGE1,
SAMD5, SAT1, SCD, SCPEP1, SDS, SEC11A, SEC24C, SELE, SELP, SEMA3A, SEMA6D, SERPINE1, SERPINF1, SERPINF2, SETD2, SFTA2, SGIP1, SGK1, SGSH, SGSM3, SHANK2, SHBG, SHISA9, SI, SIAE,
SIGLEC7, SIGMAR1, SIRT1, SIRT2, SKA2, SLA2, SLC12A5, SLC17A6, SLC17A7, SLC18A1, SLC18A2, SLC1A1, SLC1A2, SLC1A3, SLC1A6, SLC1A7, SLC22A16, SLC25A4, SLC25A6, SLC2A1, SLC30A9, SLC38A7, SLC44A5, SLC5A7, SLC6A13,
SLC6A15, SLC6A2, SLC6A3, SLC6A4, SLC9A9, SLCO6A1, SLIT3, SMCP, SMIM30, SMPD1, SMUG1, SNAP25, SNCA, SNED1, SNX29, SOCS1, SOD1, SOD2, SORCS3, SORT1, SOSTDC1, SOX5, SOX6, SOX9, SP4,
SPAG9, SPCS1, SPDEF, SPP1, SPPL3, SPSB4, SQSTM1, SRD5A1, SRRM4, SRRT, SSPN, SST, SSTR4, SSTR5, ST13, ST6GALNAC2, STAG3, STAR, STAT1, STAT3, STAT5A, STAT5B, STAU1, STIP1, STK24,
STMN1, STMN2, STT3A, SUDS3, SV2A, SYN2, SYNE1, SYNE2, SYNM, SYP, TAAR6, TAC1, TACR1, TAL1, TBC1D9, TBX21, TCF3, TCF4, TCF7L2, TDO2, TEF, TENM2, TENM4, TERT, TESC,
TFAP2D, TFCP2, TG, TGFB1, TH, THOP1, TIMELESS, TIMM8A, TLN2, TLR3, TLR4, TLR7, TMEM106B, TMEM132D, TMEM150B, TMEM161B, TMPPE, TMPRSS6, TNC, TNF, TNFAIP3, TNFRSF11A, TNFRSF11B, TNFRSF1A, TNFRSF1B,
TNFSF11, TNFSF12, TNFSF12-TNFSF13, TNIP3, TNKS, TNKS2, TOLLIP, TOMM40, TOX2, TP53INP1, TPH1, TPH2, TPSG1, TPT1, TRD, TRH, TRIM26, TRIM31, TRIO, TRPC7, TSACC, TSNARE1, TSNAX, TSPAN5, TSPO,
TSPYL1, TTC12, TUSC3, TXNDC9, TYK2, TYMS, TYR, UBA7, UBE2D1, UCHL1, UCN, UCN3, UNC13D, UPP2, UQCC5, USP46, UTRN, VAMP2, VAMP7, VCAM1, VDR, VEGFA, VGF, VIP, VIPR2,
VLDLR, VPS41, VPS45, VRK2, VWC2L, WASF1, WASF2, WASF3, WDHD1, WDR12, WDR26, WFS1, WHR1, WIPI1, WNT3, XBP1, XDH, XKR6, YLPM1, YWHAE, YWHAZ, ZBTB16, ZBTB20, ZC4H2, ZCCHC14,
ZDHHC5, ZFHX3, ZFPM2, ZHX3, ZNF326, ZNF34, ZNF417, ZNF469, ZNF536, ZNF615, ZNF804A, ZNF93, ZSCAN31

Gene list: Major Depressive Disorder
An endogenous depression that is characterized by an all-encompassing low mood accompanied by low self-esteem, and by loss of interest or pleasure in normally enjoyable activities. (Human Disease Ontology, DOID_1470)
Link: https://www.disgenet.org/browser/0/1/0/C1269683
